Organism: Homo sapiens
Source: Enrichr library Enrichr Submissions TF-Gene Coocurrence
Set type: genes that most often occur with a transcription factor in gene lists submitted by users
Resource: http://amp.pharm.mssm.edu/Enrichr

Genes (299):
SGK1, ARHGAP26, CPEB4, MAP3K5, CDKN1B, ADD3, PTPRJ, SMAD7, ATP2B1, ANK3, IRS2, RERE, TACC1, KMT2C, CELF2, CHD7, ATP2B4, NEDD4L, TNS3, HHAT, MAP1B, KLF6, GRB10, KAT6B, KAT6A,
CHEK2, USP9X, PDPK1, PRKCSH, SATB1, PDE4DIP, FNDC3B, BHLHE40, HIPK1, FANCA, RORA, PPARG, CUX1, RAPGEF2, RICTOR, PIAS1, CAMK2D, SMAD3, LRIG1, HIPK2, GNAQ, NCOR2, MAP4K4, CLTC, CD44,
MYC, ARHGEF12, SETBP1, TRIO, CREBBP, CCND2, HERC1, DLC1, EGFR, TBL1XR1, TANC2, FOXN3, KLF4, REL, CBLB, APC, MYO5A, VEGFA, EPHA4, PPP3CA, NFAT5, LCOR, KLHL24, TCF4, DAPK1,
MED13L, ID2, APP, UTRN, EFNA2, BCL6, HSP90AA1, NF1, RUNX1T1, CEBPB, DAAM1, ARID1B, NCOA3, GLS, DDIT4, VCL, TET2, CBL, ATXN1, STAT1, WNK1, MAPK1, CHD6, JMJD1C, NCOA2,
DUSP1, ABCA1, CYLD, BAZ2B, SYNE1, MYCBP2, CITED2, WDFY3, ARID5B, PIK3CA, PRKCE, DOCK9, PIGU, PIK3R1, RREB1, GPI, FOS, HOOK1, SP1, CDK19, NIPBL, ZFP36L1, HDAC4, STAT3, FOXO3,
ZMIZ1, PTK2, DNMT3A, MDM2, EPRS1, HOOK3, PRNP, FOXO1, NAV2, BMPR2, UBR5, ZEB2, BACH2, NOTCH1, ZEB1, SYNE2, MEF2A, NCOA6, FOXP1, FRY, IQGAP1, MEF2C, FOSL2, HSPA8, HIPK3,
LPAR1, TXNIP, SERPINB8, CTDSP2, TGFBR2, SRCAP, NFE2L2, ABLIM1, AURKB, KIF1B, ESR1, CDK6, RB1, ACTN1, HIVEP2, BTG2, EP300, AHNAK, ERBIN, MTSS1, ASAP1, TSC22D1, EPAS1, ROBO1, LAMC1,
BIRC6, IGF1R, DPYSL2, BCL2, CHD9, KIT, DICER1, TRPS1, NBEA, HECA, JARID2, CTNNB1, AUTS2, PTEN, LRP1, MACF1, JAK1, IL6ST, KLF9, ZBTB20, BBX, TCF7L2, DDR2, TIAM1, HUWE1,
ZMYND11, EGR1, SMARCA2, ITM2C, FADS1, KMT2A, NRIP1, SORL1, ZFHX3, MED13, SORT1, NOTCH2, ARID1A, FZD9, NSD1, LIFR, NCOR1, BCL2L11, CELSR1, PPARGC1A, NFKBIA, SPTBN1, SMAD2, MEIS2, CADM1,
BTG1, SOX4, CREB1, FGFR1, PXDN, RXRA, ITPR1, KAT2B, FRYL, SORBS1, ATP2A2, TRIM2, PLXNA2, NFIA, ASH1L, PKN1, JUN, PTP4A3, AKT3, KIDINS220, TNRC6B, PHACTR2, SSBP2, MAP3K1, SVIL,
NR3C1, MBNL1, AKAP13, DST, ITSN1, CDKN1A, PBX1, BRWD1, SMAD4, HOOK2, PRKCB, SMARCA4, ANK2, FGFR2, SOS1, MRTFA, BPTF, GSK3B, PRKCA, TGFBR3, NFKB1, MTMR3, PLPP3, FBXW7, AFF4,
ROCK2, RGS2, THBS1, NFIL3, POLR1G, LPP, STAT5B, CCND1, NFIB, CFLAR, TRAF3, NRP1, MYH9, PSD3, FYN, JAK2, TCF12, IRF1, VDR, HIF1A, PARD3, ETS1, SIPA1L1, RUNX1

Set: NCOA1
